# negative regulation of oxidative stress-induced neuron intrinsic apoptotic signaling pathway (GO:1903377)

Organism: Rattus norvegicus
Source: miEAA, GO Annotations indirect mature

microRNAs (2):
rno-miR-206-3p, rno-miR-433-3p
